tcl1a
Homo sapiens, Harmonizome dataset GeneRIF Biological Term Annotations

T-cell leukemia/lymphoma 1A. Overexpression of the TCL1 gene in humans has been implicated in the development of mature T cell leukemia, in which chromosomal rearrangements bring the TCL1 gene in close proximity to the T-cell antigen receptor (TCR)-alpha (MIM 186880) or TCR-beta (MIM 186930) regulatory elements (summarized by Virgilio et al., 1998 [PubMed 9520462]). In normal T cells TCL1 is expressed in CD4-/CD8- cells, but not in cells at later stages of differentiation. TCL1 functions as a coactivator of the cell survival kinase AKT (MIM 164730) (Laine et al., 2000 [PubMed 10983986]).[supplied by OMIM, Jul 2010] (NCBI Entrez Gene Database, 8115)

Set type: biological term
Association: gene-biological term associations from literature-supported statements describing functions of genes
Measurement: association by literature curation

Genes (2):
TCL1A, ATM
